# TOX3

Organism: Homo sapiens
Source: miEAA, miRTarBase mature

microRNAs (2):
hsa-let-7b-5p hsa-miR-149-5p
